Gene set: Heterotaxy with polysplenia or asplenia
Species: Homo sapiens
Database: Enrichr library Rare Diseases GeneRIF ARCHS4 Predictions
Set type: genes associated with a disease
Resource: https://www.ncbi.nlm.nih.gov/gene/about-generif

Genes (200):
KIAA2013, CES1, CFHR5, TMEM259, RAB20, APH1A, CYP27A1, STAT5A, KCNQ1, AOX1, FGA, ANXA11, MTND4P20, HSD17B11, ORM2, PBX2, RNPEP, GSTA1, AMDHD1, SLC5A9, ADH6, CYP2C9, ASGR2, USF2, CCL15-CCL14,
CREB3L3, CHMP4B, PLG, H6PD, DNAH12, FBRS, PCK2, DNM2, G6PC1, APOC1, SRCAP, MED25, ALDOB, MAFG, TAOK2, ACADS, FTCD, C4BPA, PIM3, TGOLN2, OAF, CYP2E1, SLC28A1, NR1H4, CERS2,
MGAT1, PROC, C9, PTBP1, NAGLU, SLC22A1, RPS6KA1, FCN2, MS4A8, SF1, CLCN7, SLC2A2, TST, CYP2C8, CES2, SLC8B1, PRRC2A, SLC27A2, UPF1, NRROS, STXBP2, MAPKAPK2, HGFAC, SEPHS2, POR,
ARAP1, PKN3, KHSRP, CYP2J2, CLASRP, C4B, RAB44, CIDEB, DGAT1, RP5-966M1.6, SAA4, ATXN2L, WDR81, SLC25A47, FGL1, MST1, ABCD1, SEC16B, NUP210, REPIN1, ANPEP, TOM1, WDTC1, ARG1, ITIH3,
PCK1, C8B, ITIH4, MAN2B1, OTC, SF3A2, ABCG8, EPHX1, AKAP17A, MAZ, BAG6, ACIN1, MYO9B, UNC93B1, HPR, NUCB1, UGT2B7, F11, F2, PPIF, PAH, FGB, RUSF1, FERMT3, PPP6R2,
MAT1A, P4HB, CABIN1, PKLR, GRAMD4, NR1I2, C8A, FOXO4, SLC66A2, CPB2, MBL2, APOH, MGAT4B, PROS1, ELF4, SCARB1, SERPINF2, CYP4F2, KHNYN, PLEKHS1, SLC12A7, SNTB1, AP5B1, CTDSP1, SLC22A4,
DNAH1, USP19, GAA, ALDH4A1, MOGAT2, ORM1, SELENOP, SERPINA1, SLC38A10, CFHR4, GLYCTK, ALB, GRK2, C3P1, SLC23A1, GAK, TBC1D2B, REXO1, OGFR, KLF16, CREG1, STK40, PRKCSH, KHK, APOA5,
C4A, FURIN, SDF4, C2, ZNF768, SULT2A1, ACAA1, ZNF592, GRN, TMEM127, EDC4, DCAF15, ITIH1, PPP6R1, SMG5, CEBPA, TFR2, F9, MOGS, FCGRT, RAB5C, HIRA, TNXA, C6, PCYT2
